Organism: Mus musculus
Source: Gene Ontology annotations
Aspect: molecular function
Evidence codes: ISO sequence orthology

Genes annotated directly (2):
- Map1a (microtubule-associated protein 1 A): enables, ISO
- Ppfia2 (protein tyrosine phosphatase, receptor type, f polypeptide (PTPRF), interacting protein (liprin), alpha 2): enables, ISO

Further genes annotated to more specific terms (1):
- Pls3 (plastin 3 (T-isoform))

GO term: structural constituent of presynapse
The action of a molecule that contributes to the structural integrity of a presynapse.
Identifier: GO:0099181
Parent terms: is a structural constituent of synapse
Child terms with annotated genes: structural constituent of presynaptic actin cytoskeleton (1)
